# neurotransmitter biosynthetic process (GO:0042136)

Organism: Drosophila melanogaster
Source: FlyEnrichr library GO Biological Process GeneRIF Predicted zscore
Set type: genes predicted for the term from their co-expression with genes already linked to it

Genes (112):
14-3-3zeta, 2mit, 5-HT1A, 5-HT2B, Ace, Actbeta, Alk, alpha-Spec, AP-2alpha, Appl, Asx, bchs, beta-Spec, brp, Ca-alpha1D, CadN, Cadps, CaMKII, CASK, cmpy, Cow, csw, Dab, Dap160, dlg1,
dnc, Dop1R1, DopEcR, Dscam2, elav, EndoA, ey, Fife, fred, Fur1, futsch, Galphao, Gfrl, GluClalpha, hiw, hppy, Hr38, Hs3st-A, jeb, lap, Lar, Lgr1, LIMK1, Lrp4, Lrrk,
Mef2, mei-P26, mGluR, miple1, mon2, na, NaCP60E, Nep3, Nf1, Nlg2, Nlg3, Nmdar1, Nrx-1, Oamb, Octalpha2R, pan, Pde6, pHCl-1, Pi4KIIIalpha, Piezo, Pka-C1, Plc21C, PPO2, pre-mod(mdg4)-AD, ps,
Pur-alpha, qvr, Rab3, Rbp, rdgB, rg, RhoGAP100F, rk, rut, Schip1, sdt, Sema1a, Sh, shakB, Shal, shi, shot, sky, slo, Snap25, sNPF, Sr-CI, syd, Syn, Syt1,
Syx1A, Ten-a, Tob, toy, trio, tutl, TyrR, unc-104, unc-13, unc79, unc80, Vav
